Organism: Schizosaccharomyces pombe
Source: PomBase single-locus phenotype annotations

Genes whose perturbation gives this phenotype (9):
- ain1 (alpha-actinin): ain1+ (wild_type, Overexpression, microscopy) PMID:11294907
- nda3 (beta-1 tubulin): nda3-KM311 (amino_acid_mutation, Not assayed or wild type, microscopy) PMID:8834798
- rlc1 (myosin II regulatory light chain Rlc1): rlc1-SA (amino_acid_mutation, Not assayed or wild type, cell growth assay) PMID:19570908
- mid1 (anillin-related medial ring protein Mid1): mid1-18 (amino_acid_mutation, Not assayed or wild type, microscopy) PMID:19075108; mid1-18 (amino_acid_mutation, Not assayed or wild type, microscopy) PMID:9852154; mid1-366 (amino_acid_mutation, Not assayed or wild type, microscopy) PMID:8834798; 4 more
- plo1 (Polo kinase Plo1): plo1-1 (amino_acid_mutation, Not assayed or wild type, microscopy) PMID:9852154; plo1-ts19 (partial_amino_acid_deletion, Not assayed or wild type, microscopy) PMID:23349808
- bgs4 (cell wall and secondary septum 1,6 branched 1,3-beta-glucan synthase catalytic subunit Bgs4): bgs4+ (wild_type, Knockdown, microscopy) PMID:24165938; cwg1-2 (unknown, Not assayed or wild type, microscopy) PMID:24165938; cwg1-1 (unknown, Not assayed or wild type, microscopy) PMID:24165938
- blt1 (ubiquitin domain-like protein Blt1): blt1delta (deletion, cell growth assay) PMID:24790095
- myp2 (Myo3-like myosin II heavy chain myp2): myp2delta (deletion, microscopy) PMID:11069761
- naa25 (NatB N-acetyltransferase complex regulatory subunit Naa25): naa25delta (deletion, microscopy) PMID:20807799

Phenotype: angled actomyosin contractile ring
A cell phenotype observed in the vegetative growth phase of the life cycle in which a cell forms an actomyosin contractile ring that is not perpendicular to the long axis of the cell.
Identifier: FYPO:0002027
Synonyms: actomyosin contractile ring not orthogonal to long axis of cell; angled actomyosin contractile ring during vegetative growth; angled cytokinetic contractile ring; angled mitotic contractile ring; tilted actomyosin contractile ring
Parent terms: is a mislocalized actomyosin contractile ring
